Organism: Danio rerio
Source: Alliance of Genome Resources disease annotations
Evidence codes: IEA electronic annotation

Associated genes (2):
- apoea (apolipoprotein Ea): marker via orthology, IEA based on APOE (Hsa)
- apoeb (apolipoprotein Eb): marker via orthology, IEA based on APOE (Hsa)

Further genes annotated to more specific terms (5):
gpnmb, gsna, gsnb, lifra, osmr

Disease: primary cutaneous amyloidosis
An amyloidosis characterized by pruritus, skin scratching and by deposits of amyloid in the dermis.
Identifier: DOID:0050639
Synonyms: Amyloidosis IX; familial cutaneous lichen amyloidosis; familial lichen amyloidosis; familial primary localized cutaneous amyloidosis; PCA; primary localized cutaneous amyloidosis
Parent terms: is a Familial Amyloidosis; is a Genetic Skin Diseases
Child terms with annotated genes: Finnish type amyloidosis (2); primary localized cutaneous amyloidosis 1 (2); primary localized cutaneous amyloidosis 3 (1)
